# maintenance of protein location in cell

Organism: Bos taurus
Source: Gene Ontology annotations
Aspect: biological process
Evidence codes: IEA electronic annotation

Any process in which a protein is maintained in a specific location within, or in the membrane of, a cell, and is prevented from moving elsewhere.

Genes annotated directly (1):
- MDFI (MyoD family inhibitor): involved in, IEA

Further genes annotated to more specific terms (24):
- KDELR3 (KDEL endoplasmic reticulum protein retention receptor 3)
- PARK7 (Parkinsonism associated deglycase)
- ANK3 (ankyrin 3)
- SUPT7L (SPT7 like, STAGA complex subunit gamma)
- RER1 (retention in endoplasmic reticulum sorting receptor 1)
- TOPORS (TOP1 binding arginine/serine rich protein, E3 ubiquitin ligase)
- FREY1 (Frey regulator of sperm-oocyte fusion 1)
- ARL2 (ADP ribosylation factor like GTPase 2)
- CCDC88A (coiled-coil domain containing 88A)
- SUN2 (Sad1 and UNC84 domain containing 2)
- AKT1 (AKT serine/threonine kinase 1)
- SORL1 (sortilin related receptor 1)
- INSIG2 (insulin induced gene 2)
- HK2 (hexokinase 2)
- KDELR2 (KDEL endoplasmic reticulum protein retention receptor 2)
- OS9 (OS9 endoplasmic reticulum lectin)
- TAF3 (TATA-box binding protein associated factor 3)
- HSPA5 (heat shock protein family A (Hsp70) member 5)
- INSIG1 (insulin induced gene 1)
- COG7 (component of oligomeric golgi complex 7)
- ARL2BP (ADP ribosylation factor like GTPase 2 binding protein)
- KDELR1 (KDEL endoplasmic reticulum protein retention receptor 1)
- FAM76B (family with sequence similarity 76 member B)
- BARD1 (BRCA1 associated RING domain 1)

Identifier: GO:0032507
Parent terms: is a maintenance of protein location; is a maintenance of location in cell
Child terms with annotated genes: protein retention in Golgi apparatus (2); maintenance of protein localization in organelle (20); maintenance of protein location in membrane (2)
